GO term: transposable element silencing by mRNA destabilization
Species: Macaca mulatta
Database: Gene Ontology annotations
Description: A transposable element silencing mechanism in which mRNAs transcribed from transposons are targeted for degradation.
Identifier: GO:0141008
Synonyms: post-transcriptional retrotransposon silencing
Parent terms: is a transposable element silencing; is a mRNA destabilization
Aspect: biological process
Evidence codes: IEA electronic annotation

Genes annotated directly: involved in, IEA (4):
MOV10, TUT4, TUT7, PIWIL2
